# nup62l

Organism: Danio rerio
Source: FishEnrichr library GO Biological Process 2018
Set type: genes annotated to a Gene Ontology biological process

Genes (50):
wnt11 coa6 abraa tbx1 ppm1kb gata5 igfbp2a nxt2 rbpjb gfer becn1 shox2 atp1a2a atp1a1a ndufb11 etsrp eya4 krit1 tie1 nfat5a tafazzin f2r zfpm1 s1pr2 supt6h
poc1b rarab rad21a smad6a cx36 gata3 chd7 gata4 yy1a psd2 nup37 ppp2r3a atp1b2b aplnrb ccm2 pkd2 rbpja ilk gata6 nup43 kras hhex apela nop56 pdgfra
